microRNA set: GO0034625 fatty acid elongation monounsaturated fatty acid
Species: Homo sapiens
Database: miEAA, miRWalk GO mature

microRNAs (18):
hsa-miR-16-5p hsa-miR-335-5p hsa-miR-124-3p hsa-miR-652-3p hsa-miR-19b-3p hsa-miR-455-3p hsa-miR-615-3p hsa-miR-26a-5p hsa-miR-484 hsa-miR-30a-5p hsa-miR-192-5p hsa-miR-106b-5p hsa-miR-215-5p hsa-miR-211-5p hsa-miR-92a-3p hsa-miR-204-5p hsa-miR-324-5p hsa-let-7b-5p
